Transcription factor: NR1I2 (nuclear receptor subfamily 1 group I member 2)
Species: Homo sapiens
Database: ChEA3 tissue library, adipose
Content: genes co-expressed with the factor in samples of this tissue

Co-expressed genes (300):
AVPR1B, GAB4, GGT2P, LBX1, TFAP2D, PRR30, RP11-432M8.5, KIR3DL2, ERVW-2, GOLGA6L1, KRT42P, RP11-566K19.12, KRTAP10-5, ITIH6, ANKRD34C, FRMPD2, OR11H13P, SSX5, OR6D1P, MUC17, GRM2, TPRX1, OPN1MW3, DIPK1C, GOLGA8F,
DPYSL5, MUC13, RP11-144M17.1, MTND5P9, LMX1B, CDC27P3, MUC12, IRGM, AK6P2, OR1D2, SPATA31D4, SRRM1P3, ZNF859P, DUOX2, PRR20C, WASF1P1, SPATA31A7, KIR3DL3, AC009299.4, RP11-75A9.1, MTCYBP20, TPM3P2, EXD1, RDH8, CA10,
OR1D4, NCAN, MROH7, AC139712.2, REXO1L1P, OR2AF1P, UBE2DNL, RTBDN, KCNH6, EEF1GP6, SCGB3A2, FRG2DP, CALB1, SMR3A, RP11-159H10.1, RP11-240B13.2, SCN2B, OR2AT4, GABRP, KRT8P22, MTND6P9, RP11-313I2.7, SMIM35, KNOP1P5, GOLGA6L7,
OR1I1, OPRPN, UGT3A1, OR1M1, DDX3P3, DRD5, NPAP1P6, GABRQ, GPX5, AGBL4, KLK14, BCL9P1, SP7, NPAP1P4, MTCO3P18, TCHHL1, OR6P1, RP11-153I24.5, NAT16, HYDIN, PGLYRP2, SSX2, AK6P1, C10orf71, MYT1L,
SFTPB, FAM169BP, HHLA1, CT45A2, CHRNB4, ABHD12B, TTLL2, RP11-505K1.1, OR2T1, OR1P1, HNRNPA3P12, SLC12A3, U82695.5, MGC2752, GOLGA6L6, ADAM29, DAO, RP11-342M3.2, GFI1B, CDHR4, RP11-483E23.2, NADSYN1, GSX1, HTR1D, OR2H5P,
OR6B2, IL9RP2, MTND5P35, MYOZ3, MAST1, VAX1, HAP1, AL354828.1, RPL39L, OR2T34, PHF21B, OR5B21, SMR3B, FSHR, MTCYBP13, RP11-597A11.3, RP11-417J1.3, HNRNPDP1, C1orf94, MTND4P2, CXXC1P1, DCAF8L1, HHLA2, HRG, PRAMEF25,
FUT3, SLC7A15P, MTND5P1, ANP32D, ADGRG4, PABPC1P8, CACNA1B, GOLGA8G, RP11-93M12.1, OR11I1P, XXBAC-BCX105G6.12, OR1L8, RESP18, AL356289.1, MTCYBP23, AC092933.4, MPIG6B, OR10G3, SPATA31D1, RP11-65B23.3, PPP2R2C, RP11-294C11.10, FAR2P1, AGBL1, SLC44A3-AS1,
POU2AF1, CHST9, AMHR2, RP11-1379J22.7, MUC4, FAM221B, MAP3K15, GOLGA6C, GS1-388B5.1, RP11-1217F2.9, LRRK1, ALLC, KCNK10, APOC2, OR6K2, SPANXN1, MAS1, MTND5P21, ASIC4, S100A7A, HNRNPA3P13, PCDH11Y, SLC22A8, RP11-1023L17.2, CALN1,
SERPINA7, C13orf42, ADAM3A, USP17L20, CCDC198, HERC2P8, PCDH11X, HERC2P5, VSIG1, CCDC150, ZNF556, COL6A4P1, OR5M5P, UBTFL1, CFAP92, MYO1A, PRAMEF9, RP11-25D10.2, ZDHHC22, RP11-331G2.6, ST8SIA2, MCHR1, PLA2G2F, AC105339.1, KRT9,
CICP26, XKR9, RNASE11, MTCYBP12, KCNJ9, PROP1, SLC9A4, CACNA1F, CRX, CTB-134H23.3, ACTL6B, OR2AJ1, TERB1, MUCL3, HNRNPA3P16, MTCO1P49, HNRNPA1P6, SLC6A11, PRR27, TEX13D, RHBG, ZNF620, IL40, MUC7, L2HGDH,
KLHL32, MS4A18, CYP2B6, RP11-463C8.5, AC005041.11, POM121L2, ZNF716, PACRGL, LPO, PTGES3L, PRR23B, PTK6, KLK12, CNBD2, RP11-638I8.1, GOLGA6L17P, KLHL40, AQP6, PIF1, TUBB4A, SRRM4, KCNK18, ST8SIA3, CRLF2, HMGB1P39,
CYSLTR1, TMEM182, CFAP54, STMND1, KRTAP10-11, RP3-522P13.2, SPMIP5, MTCO1P1, CA5A, CFAP74, PCSK5, SLC26A8, OTOG, AP1S3, OR4D9, MROH3P, MARK2P11, RP11-793H4.1, DSG3, EMX1, SPMIP8, AC026369.1, SLC19A4P, LRRD1, RP11-208P4.1
